GO term: TRAMP complex
Species: Bos taurus
Database: Gene Ontology annotations
Description: A multiprotein complex having distributive polyadenylation activity of a variety of RNA substrates including hypomodified and incorrectly folded tRNAs, pre-snRNAs, pre-snoRNAs, incorrectly spliced or processed pre-mRNAs, cryptic unstable transcripts (CUTs), pre-rRNAs and rRNA fragments released as part of rRNA processing. In S. cerevisiae, the complex consists of either Pap2 (also known as Trf4) or Trf5, Air1 or Air2, and Mtr4, and is involved in RNA 3'-end processing and in RNA surveillance and quality control.
Identifier: GO:0031499
Parent terms: is a nuclear protein-containing complex
Aspect: cellular component
Evidence codes: IBA biological aspect of ancestor; IEA electronic annotation

Genes annotated directly (3):
- ZCCHC7 (zinc finger CCHC-type containing 7): part of, IBA
- MTREX (Mtr4 exosome RNA helicase): part of, IEA
- ZCCHC8 (zinc finger CCHC-type containing 8): part of, IEA
